Set: cd3
Species: Homo sapiens
Database: Harmonizome dataset GeneRIF Biological Term Annotations
Set type: biological term
Association: gene-biological term associations from literature-supported statements describing functions of genes
Measurement: association by literature curation

Genes (67):
- ABCB1 (ATP binding cassette subfamily B member 1)
- BAX (BCL2 associated X, apoptosis regulator)
- CCR5 (C-C motif chemokine receptor 5)
- CD1A (CD1a molecule)
- CD226 (CD226 molecule)
- CD247 (CD247 molecule)
- CD28 (CD28 molecule)
- CD320 (CD320 molecule)
- CD38 (CD38 molecule)
- CD3D (CD3 delta subunit of T-cell receptor complex)
- CD3E (CD3 epsilon subunit of T-cell receptor complex)
- CD3G (CD3 gamma subunit of T-cell receptor complex)
- CD4 (CD4 molecule)
- CD46 (CD46 molecule)
- CD53 (CD53 molecule)
- CD69 (CD69 molecule)
- CD81 (CD81 molecule)
- CLEC2A (C-type lectin domain family 2 member A)
- CSF1 (colony stimulating factor 1)
- CSF1R (colony stimulating factor 1 receptor)
- CTLA4 (cytotoxic T-lymphocyte associated protein 4)
- DLK1 (delta like non-canonical Notch ligand 1)
- DPP4 (dipeptidyl peptidase 4)
- FAS (Fas cell surface death receptor)
- FASLG (Fas ligand)
- FCER1G (Fc epsilon receptor Ig)
- FOXP3 (forkhead box P3)
- HAVCR1 (hepatitis A virus cellular receptor 1)
- HMGB1 (high mobility group box 1)
- ICAM1 (intercellular adhesion molecule 1)
- IFNG (interferon gamma)
- IKBKB (inhibitor of nuclear factor kappa B kinase subunit beta)
- IL18 (interleukin 18)
- IL18R1 (interleukin 18 receptor 1)
- IL2 (interleukin 2)
- IL4 (interleukin 4)
- IL5 (interleukin 5)
- ITGB2 (integrin subunit beta 2)
- JUN (Jun proto-oncogene, AP-1 transcription factor subunit)
- KCNA3 (potassium voltage-gated channel subfamily A member 3)
- KIT (KIT proto-oncogene, receptor tyrosine kinase)
- KLRB1 (killer cell lectin like receptor B1)
- KLRC1 (killer cell lectin like receptor C1)
- KLRK1 (killer cell lectin like receptor K1)
- LCP2 (lymphocyte cytosolic protein 2)
- MMP2 (matrix metallopeptidase 2)
- MMP9 (matrix metallopeptidase 9)
- MS4A1 (membrane spanning 4-domains A1)
- MUC1 (mucin 1, cell surface associated)
- MYL9 (myosin light chain 9)
- NCK2 (NCK adaptor protein 2)
- NFKB1 (nuclear factor kappa B subunit 1)
- PDCD1 (programmed cell death 1)
- PRF1 (perforin 1)
- PSTPIP1 (proline-serine-threonine phosphatase interacting protein 1)
- PTGDR2 (prostaglandin D2 receptor 2)
- PTGS2 (prostaglandin-endoperoxide synthase 2)
- PTPRC (protein tyrosine phosphatase receptor type C)
- SDC1 (syndecan 1)
- SHB (SH2 domain containing adaptor protein B)
- SLA (Src like adaptor)
- TET2 (tet methylcytosine dioxygenase 2)
- TNF (tumor necrosis factor)
- TNFRSF4 (TNF receptor superfamily member 4)
- TNFRSF8 (TNF receptor superfamily member 8)
- TNFRSF9 (TNF receptor superfamily member 9)
- VAV1 (vav guanine nucleotide exchange factor 1)
